# metanephric DCT cell differentiation (GO:0072240)

Organism: Mus musculus
Source: miEAA, GO Annotations indirect mature

microRNAs (9):
mmu-miR-140-3p mmu-miR-329-3p mmu-miR-340-5p mmu-miR-362-3p mmu-miR-466f-3p mmu-miR-466q mmu-miR-467f mmu-miR-497b mmu-miR-669c-3p
